MYL6
Homo sapiens, miEAA, NPInter precursor

microRNAs (3):
- hsa-mir-107
- hsa-mir-1910
- hsa-mir-6807
